# Intrinsic component of membrane (part 1 of 2)

Organism: Homo sapiens
Source: Enrichr library Jensen COMPARTMENTS
Set type: proteins located in a subcellular compartment
Resource: http://compartments.jensenlab.org/

Genes (5297):
AADACL2, NDC1, ABCC1, MBTPS2, ACVRL1, SLC35F1, CACHD1, UQCC5, OR6C65, SEMA4G, ST7, ATP5MJ, EPOR, FAM209B, ADGRG6, ADRA1B, ADRB1, TMEM25, DSG4, FAABTP, GUCY2D, CLEC2L, GPR50, SLC25A24, CLEC9A,
LMAN1L, SLC9A7, VKORC1, LTK, CMTM8, PSAP, SUCNR1, CMTR2, ADAM28, TMEM161B, GAD2, PCDH12, OR1I1, GJD4, SELE, ENPEP, IZUMO3, OR8I2, SLC12A9, CRB3, SLC39A8, GPR12, NPY5R, OPRD1, NOMO3,
OR10V1, ITGB3, NCAM2, SLC25A26, LOC100507341, TMCO1, SLC67A1, MAVS, PEX10, DERL3, BTNL9, TNFSF15, CD58, DIPK1B, TMPRSS6, CDH3, VDAC1, TSPAN32, EXTL1, USP30, DCC, TMEM98, FAM162A, OR2T1, FAM174A,
RUSF1, SMIM11, SLC25A2, GGTLC2, ALK, TSPAN5, AGER, RHBDD1, FAT3, EPHB6, DCAF17, NEMP1, CMKLR1, CLN6, SLC9A5, XPR1, XKR4, PRRT2, PAQR3, GPR27, CD55, ICOSLG, MMP17, SELPLG, CD34,
KLRK1, B4GALNT2, DNAJC14, OR7G2, CDH10, TMEM260, UCP1, ACE2, BRI3BP, SLITRK5, PTPN5, FLVCR1, GIPR, SLC25A5, ASPH, AGPAT1, PCDHA10, OR5B17, HCST, NPIPB3, ROR2, PLPP4, CNTFR, ATP13A1, HLA-DRB5,
LETM2, SLC17A4, IFNL1, SORCS3, SLC29A2, PLSCR1, OR10T2, OR1D5, SERAC1, TMEM37, ITGAV, IGDCC4, STX7, FAM74A3, PCDHA5, RET, DGAT1, OR8J3, ARMCX3, IL3RA, FYCO1, AQP7, OR2T27, SLC50A1, TMEM115,
GABRA4, RNFT2, TRAF3IP3, TMC2, IL21R, ABHD16A, ABHD2, CD320, ABCF2, ELAPOR1, CHST6, TAFA5, GABRG3, OR4F29, RNF19A, CDH1, PDE3A, MARVELD2, OR2G2, PCDHB13, SIGLEC10, DYNAP, RNF121, OR4D10, KCNK13,
ATL2, ORMDL2, L2HGDH, GLRA2, MPV17, PRAF2, CTTN, ADGRB2, ADCY2, OR13G1, KCNT1, ITGB5, ABCA6, OR8H3, KIR2DL3, IL18R1, FAM234A, SCIMP, AMHR2, ANO1, WBP1L, RAMP2, SLC2A6, ICAM3, TMTC4,
VAMP4, XG, CD101, OR4A5, SLC25A16, CD14, SLC46A1, PANX1, ALG11, ACBD3, TMEM45A, GABRA6, EPHB2, OR2A25, SLC25A19, DRAM2, CEACAM3, OR4F16, DRD2, GPR152, MFSD2A, CACNA1E, CDCP1, SLC7A7, HLA-DOB,
SLC20A2, RELT, OR10H2, CHRM4, TMED1, CD109, STIMATE, STS, SLC7A4, AGPAT5, TMEM35B, ENPP1, SLC25A27, USE1, DISP1, SYT9, SLC12A1, GRID2, CD164L2, TMEM67, RASA4, SLC12A8, PRRT3, ATF6B, OR2J2,
OR4D11, YI025, FITM1, SLC6A19, KCNQ1, TAAR2, LPCAT4, ACP2, OR11H12, TMEM216, KCNH4, FCAMR, FADS1, BTNL3, BIK, SSR1, SEC14L2, SYNDIG1L, CCDC136, TSPAN16, SLAMF9, PNPLA7, IFI27, RNF175, LY75,
B3GAT3, ADGRG3, OTOP1, GPR3, C3orf18, GPAT3, CSF2RA, GABRB2, PREB, MT-ATP8, IRAK1, MTCH2, KCNK1, SEL1L2, ORMDL1, STMP1, OR10G4, KCNS2, OCSTAMP, OR2T6, CERS2, OR2B11, VTI1A, STX3, TFPI,
OR10G8, OR7C1, B3GNT3, OR13C5, FREM3, CLTRN, CD6, EPHA10, HS3ST5, ACVR2B, MOSPD3, OR52I2, ATP1A2, SLC38A6, SEMA6A, OR52B4, SLC25A15, TAAR1, STT3B, OR10Z1, LAT2, CD72, SLC1A4, ADGRG4, ARMCX1,
UXS1, MANSC4, OR4K1, ATP10D, GNAS, BTN3A1, SLC39A2, LOC100507203, TMEM187, MS4A13, ATP2A3, ATP5MC3, LRRC38, INAFM1, MFSD6, SLC25A33, CNR1, CLDN12, TMPRSS15, SV2B, TTYH2, GPR162, TMEM42, SLC2A14, OR52K2,
SLC2A4, OR4S1, MS4A14, OR5AP2, ADGRL3, UPK3B, MBOAT4, PCDHA13, FAM174C, ACER2, SCAMP3, CACNG8, NRSN2, SPNS2, SLC45A4, NOX1, SLC17A1, MT-ND5, LY9, CHRNE, ROBO1, SLC6A18, GPR149, SEZ6L2, RTL1,
SARAF, EPHB1, EFNB1, MELTF, HIGD2A, B3GNT4, STEAP2, LGR4, ADGRV1, TSPAN18, RXFP4, TRPM8, GPC3, MGAT3, SYVN1, TARM1, CD22, MT-CO3, LRRC19, IL17RB, TLR2, OR2W3, ATP6V0E1, RAET1E, CA12,
CNR2, SUCO, SIRPA, SLC35B3, SUN2, MFN2, TEDDM1, LAMP1, SLC25A21, TLCD3B, CHRNA1, CLEC2D, QPCTL, OR2C3, GPAT2, FAR1, KCNQ2, TYRP1, EDNRB, CLDN11, SLC44A2, ADGRD1, ADRA1A, TMEM236, OR5H1,
CACFD1, SGCG, POPDC3, B4GALNT1, TP53I11, PRF1, TOMM70, SLC22A24, CALCR, ABCB4, CD177, RHCG, LDAF1, TGFBR3L, SUSD1, VDAC3, SPATA25, STARD3, ADCYAP1R1, GJA8, TGFBR2, ABCA2, ITGB1, UPK3BL1, CHRM5,
RAET1G, CLEC5A, ANTXR2, P4HTM, LHCGR, ACBD5, H3BPX4, IL1RAPL2, ABCD1, SLC41A3, TMEM238L, VN1R2, TMEM205, PIGP, B4GALT6, ARL6IP6, ICOS, ST3GAL2, ALG2, OR2M2, LILRA5, PTPRF, GOLGA7, JPH3, MIEF2,
OR2J1, ADIPOR1, DDOST, C9JNC2, CAMK2D, LHFPL1, OR14J1, CLRN2, SLC3A1, TMPRSS5, EMC3, SGCD, SLC6A17, KCNMA1, RELL1, PDE4D, MYADM, TLR1, ATP13A4, RNF180, SIGMAR1, TMEM182, FASLG, TANGO6, POMGNT1,
ACE, CIP2A, CHST15, TSPAN6, PCDHB6, DNAJC19, GPR132, ALG3, CISD1, ASIC1, GIMAP1, ZDHHC19, FZD6, PCDHGB2, ERLN, GALNT7, ZP1, SLC32A1, OR9Q2, SLCO1B1, STBD1, TMEM201, SCN1B, STARD3NL, SC5D,
OR6K6, ARL6IP1, SLC26A6, ELOVL6, TMEM232, PTH1R, SLC43A2, OR4C16, CHUK, DAG1, PCDH20, TOR1AIP1, CDIPT, SPTA1, ST6GALNAC3, HSPD1, PGAP4, B4GALT1, TMEM52B, FCMR, MICB, SLC9B1P1, LETM1, ATP8B1, PLD6,
SLC25A32, PCDH1, LRIT2, RXFP3, IL2RG, UNC80, OR5AC2, LRRC8C, UGT2B7, PROM1, VSTM2A, TMEM79, KCNJ16, TMEM233, IL31RA, CYB561D1, CALHM6, OR2H1, B3GNT7, SVOPL, LSMEM2, PIGQ, CHST11, SLITRK3, BLCAP,
SMIM15, RXFP1, MCL1, CD70, VAMP7, PLD5, OR10C1, CMTM4, SLC5A7, TAS2R13, TMEM185B, TMEM92, MMD, ST8SIA3, CNTN3, OR6C75, MC2R, SLC46A2, SPTLC3, SLCO1B7, ATP1B3, OR1S2, ADAM32, NPY2R, B3GAT1,
CLEC4F, METTL25B, GFRA4, GPR6, LTAP1, RASA4B, UNC5B, TSPAN7, MT-ND4, TMEFF2, LSR, SLC35B4, GPR155, HERPUD1, CARD19, LNPEP, TM4SF1, MFNG, GPC4, CALY, NPBWR1, VKORC1L1, ABCG5, SLC18A3, SLC22A4,
TRPM7, CLRN1, FREM1, CLCN3, TNFSF4, CRHR2, GRIN2A, SIGLEC9, PEX12, ADGRD2, GPR22, RGR, UGT2B15, SLC9A8, OR2Y1, CATSPERD, LMTK3, MINAR2, GPR143, PRRG2, OR2M7, ABCB5, OR7A17, PCDHGA9, ACKR1,
CD276, ATP10B, OR5AS1, TMC3, CXCR5, KIR3DL1, TMEM171, SFXN5, SLC38A4, TMEM43, ABCB10, MUC16, ACSL4, ITGA1, PIGU, OR4A15, ATG9A, KCNA4, KIAA2013, SMIM12, ENPP4, SLC26A3, STEAP3, TMEM179B, SLC5A1,
SLC22A2, TMEM53, RTP2, GPR45, CLIC3, TMEM121, FGFR1, TMEM231, DCSTAMP, TMEM64, OPCML, SLC33A1, TMEM254, AOC3, OR6C68, BACE2, FUNDC1, OR5K2, EPHX1, OR4F4, HMGCR, SLC16A1, P2RY12, CSGALNACT2, ITGA9,
XCR1, TMEM138, PAQR4, EPHB4, FFAR2, INSIG2, OR4A16, ADGRA2, GJB4, APLNR, EMP3, OR51E2, TGM1, RASGRP3, GPR141, MINAR1, PCDHGA12, GJA3, AQP10, RHOT1, MPC1, SLC5A3, GRIK4, SDK2, OR5AR1,
RGS9BP, ATP6V1A, OR6K2, GALNT3, CRLS1, VSTM4, PLXND1, B3GNT9, LRRC37A, LMBRD1, LTB4R2, LAPTM4A, MOSPD2, OXGR1, ACSL3, HRCT1, SLC6A15, RCE1, IKBIP, PALM, SLC6A11, CD38, MRGPRD, GRIA3, ZDHHC18,
ADCK2, OR7E24, IL9R, XYLT2, POMT1, MARCHF2, ATP9A, FLT4, UQCR10, SLC39A7, MTNR1A, NAALAD2, SLC52A2, PTPRR, TMEM45B, MS4A7, AMFR, CTDNEP1, DOLK, GPR156, CTAGE9, TMEM235, CNGB1, FAIM2, REEP3,
SAMM50, RNF186, PCDHB4, OR6C3, SFXN1, TMEM41A, GPAM, RNF222, LRTM2, CDH13, CLIC4, RHAG, CD180, CYSLTR1, BET1, SPPL3, SLC13A5, TMEM244, TMEM170B, SEZ6, TCIRG1, SIDT2, CASD1, IGSF5, ALG5,
OR11L1, AUP1, GPR180, FCRL6, GPC1, CD52, WDR11, BPNT2, TAP1, GYPB, VANGL2, CPM, SV2A, OR10AD1, TNFRSF14, ERVFRD-1, TCTN2, TMPPE, GRINA, TMEM41B, STIM1, SLC6A1, TMEM51, STX1B, SLAMF7,
FXYD4, CALHM5, ILDR2, KIRREL1, CHRNB1, CLDN9, PLPPR3, ATP1B4, P2RX3, GPR108, FAM168B, POPDC2, CCR7, SCN3B, MGST2, FKBP1B, CDS2, TM9SF3, GRIA2, CD44, KCNMB3, TM2D2, CCR8, OR51D1, PTPRD,
ALPG, ISLR2, KISS1R, PLD4, GFRAL, MANBAL, CLCN7, HRK, SCN9A, DOLPP1, NKG7, SLC2A5, ICMT, BMPR2, ARLN, CMKLR2, PCDHGB7, PCDHGA8, TMEM132B, CACNA1G, OR2T10, IGSF11, CNPPD1, OR2L2, PTPRB,
NTRK1, CATSPER3, ITGB4, GP9, EPHA8, DPY19L3, TEX28P2, LRRN4CL, BRS3, ENPP7, AGRN, KCNE3, OR4L1, CLEC12A, AQP2, GM2A, ERVV-2, ROR1, CYP3A4, SMIM24, PIP4P2, YIPF5, FAAH, JKAMP, P2RY11,
SCARB1, TMEM106B, AWAT2, ZDHHC11B, TMEM268, TMCO2, GPRC5B, SCD5, LARGE2, CHST7, COL17A1, SLC5A6, FKBP8, TMEM237, OR1L3, ATP2C1, FLT1, CD300LD, LRFN3, RNF31, CLCA1, KCNAB1, IL13RA1, DCST1, TRPC5,
CRLF2, TMEM230, TMEM186, SSMEM1, SLC19A4P, EFNA4, SIGLEC5, CCR5, KCNA1, KLRC2, MGARP, BLTP1, ITGA11, PLEKHB1, MPPE1, HCAR2, ADCY6, VEZT, MS4A2, TAS2R46, HTR3D, PKHD1L1, GSG1, ENPP6, HAS3,
TM6SF1, SHISA2, OR7G3, TSPAN13, PKD2L2, ATP8B2, CCPG1, OPRK1, ELOVL1, GPR37, PRLHR, UNC79, GDPD5, IGSF1, MSLNL, SLC35D1, RHOT2, PCSK7, TMEM47, PACC1, OR56A4, ORAI3, CNST, MFF, MPV17L,
IL6, ZNRF4, KCNMB1, RYK, SLC7A3, SLC60A1, TREM1, DHCR24, MAN2A2, SYS1, PARL, PRRT4, GBGT1, ZDHHC17, KCNQ4, CNGB3, CHRNB4, SLCO4A1, PIGA, OR5A2, GPM6B, CD80, DPP10, LRRN2, GABRG2,
FGFRL1, LOC100507003, LAMP5, TM4SF19, MICU1, B3GNT8, SYT8, ZNF219, GRM7, TLCD1, FOCAD, ANO10, C3AR1, ESYT1, FMO2, TMEM175, NKAIN4, PLGRKT, HSD3B2, SLC1A7, CLEC4A, NCF2, HIGD1B, ERGIC1, JPH1,
KCNE2, FADS3, LINC02905, PTGDR2, APLP1, SGCZ, PCDHB11, IL1RAP, SLITRK1, ITGA2B, M6PR, OR6C1, UMODL1, MOGAT2, TNFRSF18, TTYH1, DLK2, OR9G1, COX11, FAM156B, CACNA2D4, SURF4, EQTN, SEMA4C, TRHR,
CALCRL, SLC23A1, TMED10, C5AR2, SLC23A3, MMP14, MAS1, DIO1, RXFP2, MPIG6B, MTCH1, ADAM12, KL, GPR107, SEC14L5, SLC43A3, SLC35F6, NRN1, MS4A6A, DCHS2, ATRNL1, SLC31A2, TMEM52, SYBU, CLCN4,
MUC22, SLC2A1, CALHM2, LILRB4, MAN1A2, NRROS, EGF, CXCR4, PLAAT2, OR1A2, SEC61B, GGT6, SOAT2, SLC22A23, FMO3, IL10RA, ADAM23, EGFR, CD164, TAS1R3, ATF6, RNF167, PTPRO, SLMAP, LAX1,
FMO5, GDPD3, SLC4A11, C9orf57, TMEM217, TMEM141, GOLIM4, ALG10, FXYD3, LHFPL3, CD8A, TMEM86B, GCNT4, CCR2, GPRC5D, CD8B, SLC37A2, PVR, KCNJ2, OR1L6, TMEM81, FLOT1, MT-ND2, OR8S1, LPGAT1,
TECPR1, PEX13, EDNRA, RNF112, GSG1L2, TMEM178A, TMTC2, CACNB1, FAXDC2, MCUB, GRIA4, VDAC2, SYNGR3, TACR3, TMX3, AQP6, TMEM185A, LY6L, OR4K15, OR5I1, TAAR5, OR1B1, KCNAB2, PEX19, SLC12A3,
COX15, GTSCR1, TMPRSS11E, SLC19A3, GGT5, BACE1, GALNT5, GLT6D1, OR10Q1, OR8U1, MICOS13, NPFFR1, RNF26, OR5H14, ITGA4, CORO7, GPR39, ATRAID, SMO, MBOAT1, MARCHF1, TMEM14A, SIGLEC12, CEACAM19, DISP3,
CFC1, CLDN7, STX10, STXBP5, UTS2R, TMEM200B, SGPP2, TAS2R3, TMEFF1, CD300LB, ZFPL1, MIP, ITM2C, ITGB6, OR1S1, KIAA1549L, OR13C4, MPL, TRARG1, TRPV6, SLC9B1, ASIC5, ZDHHC13, ESYT3, UNC93A,
ATP5MF, CYP4Z1, SEMA6B, PCDHGA5, OR5AK2, ADAM30, SPG7, DEGS2, KLHDC7A, FUT5, MXRA7, B3GALT2, OR5M8, CNNM1, CDH9, STXBP6, CORO7-PAM16, SLC13A4, ENTPD2, ALG10B, NECTIN1, OR4N4, TMEM131L, OR4Q3, NCLN,
DNAJC1, ST8SIA4, EMP1, NOX4, TREH, ASGR1, CD160, CD226, RNF185, LY6D, RYR3, OR51B4, B3GNT5, C9, PKHD1, LANCL1, EDAR, PRLR, XXYLT1, CLEC10A, PI4K2A, OR8B12, NCKAP1, RTP4, SYT7,
TMC1, ABCB9, ELOVL2, FZD9, KCNH2, GJB5, VLDLR, GPR83, GABRA2, ATP6AP1L, GPR20, SEC14L1, TRPA1, OR4K17, CHL1, MAGT1, INTS2, JAG1, SCNN1B, LEMD2, OR2B6, AQP9, SPN, OR51J1, RAET1L,
NPDC1, OR7G1, ORMDL3, ATP1A4, HSPA2, EFNA5, PTCH1, ST8SIA1, PPP1R3F, TFR2, CMTM5, PLD3, PPP1R3A, NIPAL2, MRGPRF, TSPAN31, CHST4, SLC6A12, LMF1, DPP6, SSTR5, SLC22A3, KIAA0319L, MBOAT7, PSEN1,
CATSPERG, PIRT, TMTC1, DCBLD1, S1PR4, TM4SF4, P2RY2, OR1E1, FAM180B, PIGT, GALNT4, KCNK12, ST3GAL4, MIEN1, VSIG8, PLXNA3, CACNA2D1, LOC147670, CLIC6, TMEM204, SLC8A2, LAMP2, CD93, CD207, LRP1B,
SLCO2B1, TEX101, KDELR2, KCNE5, ART3, JTB, FCRL3, OR13D1, VPS51, C8B, GJC3, PIGX, ABHD13, ALOX5AP, CRTAM, HACD3, ILDR1, KITLG, YU007, DBH, B3GALNT1, SLC26A4, ITM2B, OR52E8, KCNA10,
LYPD2, REEP2, ZDHHC12, SDC1, CNTNAP5, CLDN8, LRRTM2, YIPF6, OR1J4, NRXN3, TRABD2A, MGAT5, CSF3R, DLL1, ZDHHC1, STX18, EPHX4, CAV2, OR5M3, OR5M1, OR8K3, SLC35C1, GABRA5, OPA1, BNIP1,
ERLIN2, P2RX5, TSPO, UGT2B28, ACSL5, CACNA1S, UGCG, TAS2R20, LRRC4B, CNIH2, FCGR3A, ATP6V0A4, UBR3, TMEM238, UGT1A10, MIA2, OR6T1, CR2, GRPR, KIRREL2, CLEC2A, ORAI1, FMR1NB, SLC22A12, COX18,
LMBR1, CEACAM21, OR2A5, SLC71A2, TNFRSF10A, SLC52A1, CYB5A, VSTM5, PODXL2, ERVMER34-1, GRIN2D, GRIK3, TMCC2, DHODH, NPR1, SLC10A5, SIGLEC14, OR5L1, GCNT1, HTR3B, HTR7, TMED3, ELOA2, ENTREP3, TMEM165,
ADCY9, SIRPB2, NRCAM, CEL, DRD4, STING1, ATP2B2, MR1, CYP51A1, LAMP3, CNTN5, SMCO4, TSPAN4, LRRC8D, SUSD5, SREBF1, ADORA3, RGS16, G6PC1, ANO4, AGPAT3, HYAL4, CHRFAM7A, TMEM63A, COQ2,
YIPF1, NDST2, SLC17A5, SLC23A2, DCT, PPOX, SLC14A2, EBPL, CDH16, LOC100996504, PGRMC2, TSPO2, ZPLD1, SLC7A10, SCAMP5, FAR2, GRAMD1A, SYT13, SLC39A11, OR2L8, CD248, MAMDC4, MUC17, NOX5, FCGR1A,
VASN, MS4A18, UNC50, PCDHGA6, FUT1, TMEM62, TPST1, CFAP65, VAMP5, DCST2, OR6B2, GJB7, OR5D13, IL6ST, LMF2, LRP3, KCNG4, GPM6A, MGST3, SVIP, KCNH3, APOOL, TEX10, OR52E2, SSR3,
FAM171A2, MIA3, TSHR, MLC1, ADCY7, GALNTL6, RNF145, RIC1, ATP8A2, ABCC3, SPTSSA, ADGRG2, THSD7B, OR2T4, SLC35B2, SLC75A1, RIC3, GPR78, SLC7A5, SPAM1, SLC9B2, KDR, CLECL1, SLC35E4, TMPRSS3,
PRNP, TSPAN12, OR2A4, TMEM35A, KCNJ12, ADAM7, MCTP1, TMEM214, SPATA31J1, SEMA4D, CLDN17, COL23A1, OR10AG1, OR4X2, CD244, PRRT1, UNC93B1, ITGB7, IGDCC3, ARMCX2, CHST5, APH1A, ADCY5, PRRG1, SLC25A10,
STX8, PRND, C14orf132, LILRB1, OPN5, PCDH11Y, TENM2, CACNG3, OR2AG2, TCP11, PTAFR, NPR3, PLSCR3, ACP5, SEC14L3, ASPHD1, SLC10A1, NCR2, TAS2R50, PIGS, OR1N2, REEP6, CPT1A, F2RL3, ZDHHC5,
TNFRSF11A, SLC30A3, TLR6, FKRP, NXPE2, NPR2, SHPK, IL23R, TMEM229A, ELOA, SLC15A3, SSTR4, PTCH2, DRD3, SCAMP4, DHRS9, PTPRG, GPR52, RMDN2, AADAC, TNFSF10, SYNPR, SPATA31F1, LRRC3B, ATP7B,
GP6, SFRP1, EFNB3, GRAMD2A, TOR1AIP2, GXYLT2, TMEM239, NSG2, SLC36A1, EDA, COL15A1, MCU, SLC17A7, SPCS3, HLA-G, ATP9B, FUT8, SLC26A11, SLC38A12, OR5K4, SLC12A6, LDLRAD3, XBP1, HS2ST1, OR2F2,
TMEM270, CHODL, CD79A, GYPE, B4GALT4, GALR1, CHRNA2, ABCA3, SLC30A2, PLPP6, SPTLC2, PRKACA, NDUFA11, CHRM2, CD79B, C2CD2L, CYP4F3, ATP6V0A1, LILRB3, CERS5, PLB1, TMEM143, PEAR1, FAM156A, OR6S1,
BEST4, 61E3, ADGRG5, MOSPD1, GRAMD4, SLC34A2, FCRL5, ECEL1, LYPD6B, LOC100130348, MCAM, MEP1B, VNN1, SFRP5, KLRG2, XYLT1, TMPRSS2, GOLM2, MARCHF4, MFSD1, BET1L, FAM163A, OR1J2, FCER1A, LRTM1,
FLRT3, CLIC5, SLC30A7, PCDHB10, OR7A5, OR5H6, CADM2, VN1R1, SMIM8, KDSR, SGCB, TIE1, BMPR1A, BCL2L1, PAPPA-AS1, CNIH3, CD69, PCDHA3, LY6G6C, ECE2, FRMD5, TMEM167A, SLC37A1, GPR101, SLC5A12,
OR6N1, FNDC4, TECR, ABCG4, FAM171B, NOTCH1, PXYLP1, RFT1, ODR4, LPCAT2, ZDHHC8, FZD1, CHST12, LPAR5, HLA-DMA, POR, CLCNKA, WDR83OS, OR6C70, TTYH3, STT3A, OR56B4, SLC7A13, IL15RA, LOC100288814,
LBR, IFNGR2, RTN4, SLC35G5, C8A, ADAM20, OR6Q1, MAN1A1, NCR3LG1, B3GALNT2, SLC22A6, SLC35F3, PEX3, SAYSD1, SLC7A1, TMEM126A, SLC39A6, DLL4, ITPRIPL1, OSBPL8, TUSC3, TMEM207, SLC15A1, EI24, TRPV3,
TMEM158, POMGNT2, TNFRSF1B, SRPRA, CD151, ANO7, CLDN23, CDH8, PAQR8, LHFPL6, MXRA8, FLT3LG, CANT1, CLIC2, ALDH3A1, F11R, OR14K1, TM2D1, NECTIN2, DIPK1A, ADORA1, GBA2, CDH6, OR11H1, TP53I13,
CLEC7A, RNF32-DT, PCDHA11, SPAST, CEACAM7, ELOA3BP, SLC16A5, YME1L1, ANO2, LEMD3, CDHR2, AREG, OR2H2, KCNK6, NPC1, PCDH10, STX19, SLC29A4, CASR, SLC31A1, TAS2R4, PDPN, TOMM40L, RETREG1, SLC25A28,
TMEM213, ALG12, IZUMO1, SURF1, SLC28A1, EFNA3, AVPR1B, MDGA2, NDUFC2, CDHR5, FXYD6, LRRTM3, SLC66A1, MIMS1, TMEM71, OTOP3, HLA-DRB1, APCDD1, YIPF7, GABRA3, TMEM125, TMEM176B, PLXNA1, NPTN, OR52B2,
TOMM40, SIGLEC6, ASPHD2, PEX11G, TMEM33, CDH24, GPR88, TMEM39B, GPR146, OR10H4, C19orf12, DSG3, TMEM132C, PTCRA, IL5RA, ITGAD, LDLRAD2, GFRA3, OR52A5, GRM1, DNAJC25, TPST2, LRRC32, NFXL1, NFE2L1,
OR2AJ1, SLCO1C1, VIPR1, MOXD1, OR6B1, GPR19, SFRP2, CREB3L1, MFN1, CTAGE1, UGT3A1, SYNGAP1, UQCRFS1, PTPRK, DSCAM, CD37, PRSS21, ASPRV1, CLN3, OR52N4, OR4K13, GPR119, IFNAR1, TGFBR1, CCR10,
TMC8, RHBDL2, C1orf210, FAM74A1, OR5T1, FAM20B, OR10J3, TNFSF14, TMEM181, OR1G1, TSPAN14, SLC12A2, GALNT10, GGTLC1, OR51A4, SORL1, TMPRSS13, DNAJC22, SLC6A5, CEACAM1, ADRB3, CACNA1F, SLC2A7, TOMM22, TAS2R60,
RNF152, RAB26, PTGFR, VRK2, SERINC4, CBARP, LRRC8A, PIGW, APOM, CEACAM5, PLA2R1, CALHM1, CSF1R, CEACAM6, SVOP, GPR171, TMEM255B, LAPTM4B, PTGER3, TMEM170A, SCARF1, TAPBPL, FSHR, MAOB, ATP6V1B2,
RDH11, SLC12A4, FMO4, SFT2D1, HIGD2B, TMEM273, LRRTM1, OR5D16, RMDN3, DIO3, SCAMP2, TMCC3, NAGPA, NMUR1, OR5P2, MFSD8, MTNR1B, HSD17B2, CD86, CLRN3, PLXNB2, LMBR1L, ABHD1, SLC11A2, C5,
EPHA3, GRIN2B, CCDC90B, TRAF2, TCTA, RNF149, ABHD6, MMP16, FRAS1, IGF1R, NOTCH4, DDR2, PCDHGB1, OR6M1, IZUMO1R, ABCB7, CLDN6, COX14, COQ8B, TM7SF2, GPC6, F2RL2, LILRB2, HSD3B1, PTGDR,
DPY19L1, CHCHD3, LYPD4, EVI2B, KCNK5, SLC16A7, SCN1A, SLC15A2, LRTOMT, ATP13A2, MEST, SCN10A, CXCR2, OR4F6, CD163L1, OR1L4, TMEM135, OSTC, SGCE, SLC25A17, KCNK17, VSTM1, UNC5D, CADM3, RNFT1,
F2RL1, PTPRH, ERBB4, CD209, OLR1, MAN1C1, IL1R1, PCDHAC1, B4GALNT3, SLC22A11, TSPAN17, FCRL1, MYRF, CLCA4, IFITM5, TMEM248, SLCO3A1, ADORA2A, MCOLN2, ADAM21, DSG1, KCNU1, UQCRC2, VAMP8, EPHA7,
COLEC12, ABCC12, PIGN, PTGER1, CMTM6, PDCD1LG2, TAS2R1, SMIM11P1, EBP, CLEC2B, EIF2AK3, PDCD1, GALNT11, ABHD14A, BTN2A2, GPR34, ACVR1C, ENTPD8, SPINT2, IL13RA2, GPR157, PNPLA2, LRRC59, GPR150, ICAM1,
CCR1, MS4A6E, YWHAH-AS1, HLA-DPB1, TMEM101, GUCY2F, OR5T3, MPDU1, HTR1E, KCNN4, SLC49A4, HCN3, TAS2R9, SLC22A15, FCGRT, SMIM23, ATP4A, KCNH6, ALDH3A2, TMEM221, SLC11A1, VTI1B, XKR7, CD84, OR4M2,
TNFRSF21, MARCHF5, LPAR2, ANTXRL, CH25H, PEDS1, TEX2, MT-CYB, LYPD5, LRIT3, OR2T29, GNRHR2, LAPTM5, ENTPD3, TMEM234, TMEM78, AVL9, TNFSF18, SLC16A3, CREB3, SLC36A2, GPR21, SEC62, EPGN, ST14,
SLC44A4, SLC16A9, TLR10, INTS1, ERBB3, CANX, ACVR1, PSENEN, ADORA2B, NCSTN, MYRFL, LRRC8E, ZFYVE27, TYRO3, PKP2, TMC4, GRIN2C, HS6ST3, FCGR1BP, CLMN, OR2AP1, COX7A1, KCNE4, BCL2L13, ADRA2B,
RNF5, MS4A1, GPR160, ACP4, CD48, CHRNA5, OR7D4, PORCN, GALNT9, KIDINS220, SLC13A3, IGSF23, TMEM151B, CSGALNACT1, TMEM117, ATP5MC2, HSD3B7, TMEM259, SYT3, NFAM1, TVP23C, OR10H3, ADIG, OR4N5, CYB561,
SPTSSB, UGT1A6, MTX1, GUCY2C, CNGA3, PRRG4, GPR173, SELL, PNPLA3, MRAP2, MFRP, CACNG7, KIR2DL2, HAVCR1, INSR, SYT1, SLC2A11, TEK, PCDHGA2, DUOXA1, KLRC4, LPCAT3, SDIM1, BEST1, NTRK2,
SLC44A1, ST6GAL1, TMEM132E, ORAI2, BIRC2, BAX, FDFT1, SCNN1D, CHSY3, SLC35A4, KTN1, PCDHB7, CTXN1, FZD5, DPM2, SLCO6A1, PCDHGA1, DPY19L4, HS6ST2, CD163, IL10RB, TEX29, CHRND, TMPRSS11A, TLCD5,
SPTLC1, HRH1, XKR8, ATP10A, HLA-F, GPR151, VAMP3, TMEM163, MAN1B1, HBEGF, SLC9A6, TMEM184A, KCNJ4, TMPRSS11D, STUM, ATP11C, SLC35D2, ETFDH, NOTCH2, DYSF, C11orf24, SPAG9, OMG, MUC13, PTH2R,
HS3ST2, CUX1, OR4D2, OR12D3, MC1R, GFRA1, PCDHGB3, UGT1A9, ZP3, DSG2, HTR2B, SACM1L, TMEM80, CD99, SLC27A2, KCNJ1, ABCG1, KCNH7, HEPACAM, LRRTM4, WDFY4, ZDHHC7, HS3ST4, MPZL1, CLDN24,
MPV17L2, USH2A, GRAMD1C, SLC25A13, RNF148, OR6P1, PAQR9, SEMA6D, GHRHR, OR4C13, TMEM176A, UCP2, TSNARE1, OR8K5, CD82, ITGA6, SSR2, BEAN1, TNFSF9, IGSF9B, LOC101060101, YKT6, MCHR2, CYP46A1, TRPM6,
IFITM3, MMEL1, KCNJ11, SLC1A2, OR10A6, GJA4, TMEM250, ABCB1, CSPG4, RASA2, PCDHGA10, TM9SF4, GAS1, YIPF3, SLC9A1, PTPRU, ENTPD6, UGT2B17, CACNG6, PTK2B, DPEP1, RNASEK, UBAC2, OR10G3, TAS2R8,
TMPRSS11B, MT-CO2, DPY19L2, GRIA1, NIPAL4, GPRC6A, TMEM150B, SLC22A8, OR8A1, SLC25A45, FIS1, LDLR, BTLA, SLC25A37, OR51M1, KCNA2, TMEM106A, SLC25A40, KCNC3, LRP8, ADGRF1, OR6V1, ERGIC3, SLC45A1, APH1B,
SLC25A20, NAT14, GJA10, NDUFA13, LOC728888, ZDHHC6, HACD2, ABCA12, PCDHA2, OR4B1, C17orf78, RTN2, OR2B3, FREM2, TMEM82, ADAM15, SLC25A11, MC3R, SLC26A10P, OR2G3, TMC5, ACVR2A, KDELR1, TMEM209, LRP1,
ABHD12, SEL1L3, CD99L2, CNTN1, CLEC1B, TMEM9, EMC10, OR4C15, BCAN, ANO6, OR9I1, FXYD1, NDUFC1, OMA1, SLC1A3, TMEM87A, GP2, TNFRSF13C, CCR4, SPPL2A, GALNT12, MPC2, CELSR3, TRABD2B, CSMD2,
OR2A2, SEC22A, ENTREP2, GDPD4, GABRR2, DSC2, SERINC1, TNFRSF1A, DNAJC16, GP1BB, UBE2J2, GPRC5C, TSPAN1, SMIM3, ABCA4, SLC2A3, AQP1, CYP8B1, SLC4A1, EPHA5, TOLLIP, MYMK, LIM2, COX16, HLA-DQA2,
CEACAM4, KCNIP3, ATP2C2, UGT1A5, GLCE, SLC35E2B, ZP4, SLC66A3, TMEM198, SLC33A2, CYYR1, STOML3, MAS1L, GPAT4, TM4SF18, CLGN, C6orf89, TRIM13, SLC25A35, SLC15A5, TMEM245, OR52E6, TAOK2, CTXN3, TPRA1,
TPSG1, S1PR5, SBF1, TMEM225, SLC5A9, GLT8D1, SPPL2C, CRB2, OR5A1, C6, CDC50CP, LHFPL7, FFAR1, SMPD4, P2RY4, ATP8B3, SPEM1, CLCN6, SLC36A4, TMED4, HIGD1A, IL11RA, IFNLR1, GALNT18, SLAMF8,
TAS2R10, SNORC, OR51S1, OR5M9, TLCD2, OR10A5, RPRM, CDHR4, PTCHD3, NPHS1, AIG1, ERVW-1, TMEM69, GPR75, SLC10A3, PCDHB14, AGTR2, ICAM2, GLIPR1L2, CXCR1, GALNT16, OR5H2, OPN1MW, SLC18B1, OR2T8,
PCDHB12, GPIHBP1, SLC22A10, PRPH2, LYPD8, GAL3ST3, MET, ADGRL4, HCAR3, ABCB6, TMEM114, OR2T12, KIR3DL2, GPR4, HHAT, SERINC3, EREG, OR3A1, FMO1, AGTRAP, OR5D14, OR2M5, OR4F21, SFT2D2, CD53,
TMEM59L, KIAA0319, ABCD2, TAS2R19, CNTNAP1, FCER2, PMEL, ATP11B, B4GALT5, OR4C46, CPD, GSG1L, OR51A7, DPEP3, CD36, OR7D2, HEPACAM2, TIMM23B, OR51F1, ZGRF1, OR3A2, RTN4R, RTP3, OR13A1, FGFR3,
RDH10, MPZL3, ITFG1, LGR6, OR2AK2, NSDHL, GAL3ST4, IZUMO2, MT-ND3, HTR2A, C1orf159, GPBAR1, TMEM229B, PIEZO2, SORCS1, GYPA, SLC20A1, BRICD5, ARMH3, EMC2, CDH17, ADAM29, CCKBR, STX2, CERK,
ELOVL5, GPR32, LRFN1, NCR3, SLC41A1, ELFN1, CD1C, NAT8, TMEM174, CNMD, SLC35A1, TMEM14B, GPR61, MADD, PAQR6, KLRF2, LY6H, TEX28, GINM1, TYR, SLC30A10, ASPNAT, NDST1, GPR161, C1QTNF1,
PGAP2, PTCHD1, SIGLEC11, GGT1, SYT5, PSEN2, RGMA, MOGAT1, SLC40A1, OR51E1, PRRG3, PGAP3, MCTP2, KREMEN1, SLC26A2, CRHR1, GPR137, HS3ST3B1, OR1A1, DLG3, SCN11A, HS3ST1, OR1Q1, OR10G7, GJA1,
KLRC3, TM9SF1, TMEM139, CCDC47, CMTM7, CEACAM8, MIGA2, TMEM242, OXER1, BRI3, SLC28A3, STX6, RNF19B, GALNT2, CLEC17A, CACNB3, RASA1, OR1L1, TMEM105, OR8H1, CUZD1, SLC25A53, CLCN5, ST6GALNAC6, ITGB2,
BPI, DAGLA, UGT2A1, CATSPERB, XKR6, PLAAT3, GRIK1, CLCC1, EVI2A, RNF24, SEC22C, CD5, UQCRQ, SLC45A2, MGAT4B, CYSTM1, SFRP4, ERG28, LMAN1, ZDHHC15, PTPRCAP, EDEM1, CD40LG, IL17REL, OR11A1
